Set: diacylglycerol
Organism: Homo sapiens
Source: Harmonizome dataset GeneRIF Biological Term Annotations
Set type: biological term
Association: gene-biological term associations from literature-supported statements describing functions of genes
Measurement: association by literature curation

Genes (63):
- RASGRP4 (RAS guanyl releasing protein 4)
- PRKCQ (protein kinase C theta)
- CEBPA (CCAAT enhancer binding protein alpha)
- RB1 (RB transcriptional corepressor 1)
- SH2D1A (SH2 domain containing 1A)
- ARRB2 (arrestin beta 2)
- PRKCH (protein kinase C eta)
- PHLPP2 (PH domain and leucine rich repeat protein phosphatase 2)
- NR5A1 (nuclear receptor subfamily 5 group A member 1)
- PRKCE (protein kinase C epsilon)
- NFKBIA (NFKB inhibitor alpha)
- PLD1 (phospholipase D1)
- INS (insulin)
- PRKD1 (protein kinase D1)
- MAPK3 (mitogen-activated protein kinase 3)
- EDN1 (endothelin 1)
- ARF1 (ARF GTPase 1)
- EGFR (epidermal growth factor receptor)
- TRPC3 (transient receptor potential cation channel subfamily C member 3)
- DGKK (diacylglycerol kinase kappa)
- DGAT2 (diacylglycerol O-acyltransferase 2)
- HTT (huntingtin)
- SGMS2 (sphingomyelin synthase 2)
- DGKQ (diacylglycerol kinase theta)
- KCNQ2 (potassium voltage-gated channel subfamily Q member 2)
- PKD2 (polycystin 2, transient receptor potential cation channel)
- DGKB (diacylglycerol kinase beta)
- DGKD (diacylglycerol kinase delta)
- CHN2 (chimerin 2)
- DGAT1 (diacylglycerol O-acyltransferase 1)
- MAPK1 (mitogen-activated protein kinase 1)
- F10 (coagulation factor X)
- CAMK2G (calcium/calmodulin dependent protein kinase II gamma)
- PLCB3 (phospholipase C beta 3)
- DGKA (diacylglycerol kinase alpha)
- PRKCA (protein kinase C alpha)
- PLD2 (phospholipase D2)
- SRC (SRC proto-oncogene, non-receptor tyrosine kinase)
- PTH (parathyroid hormone)
- IL2 (interleukin 2)
- GNG2 (G protein subunit gamma 2)
- CEBPB (CCAAT enhancer binding protein beta)
- LCK (LCK proto-oncogene, Src family tyrosine kinase)
- DGKG (diacylglycerol kinase gamma)
- DGKH (diacylglycerol kinase eta)
- PRKCD (protein kinase C delta)
- CHRM1 (cholinergic receptor muscarinic 1)
- ARRB1 (arrestin beta 1)
- KCNH2 (potassium voltage-gated channel subfamily H member 2)
- APOA1 (apolipoprotein A1)
- NR1H4 (nuclear receptor subfamily 1 group H member 4)
- ABCA1 (ATP binding cassette subfamily A member 1)
- LDLR (low density lipoprotein receptor)
- SNX27 (sorting nexin 27)
- DGKZ (diacylglycerol kinase zeta)
- SGMS1 (sphingomyelin synthase 1)
- CSK (C-terminal Src kinase)
- GNB1 (G protein subunit beta 1)
- DGKE (diacylglycerol kinase epsilon)
- KCNQ3 (potassium voltage-gated channel subfamily Q member 3)
- AGK (acylglycerol kinase)
- TRPC6 (transient receptor potential cation channel subfamily C member 6)
- CYP17A1 (cytochrome P450 family 17 subfamily A member 1)
